ZC3H13
Homo sapiens, Harmonizome dataset Pathway Commons Protein-Protein Interactions

zinc finger CCCH-type containing 13.  (NCBI Entrez Gene Database, 23091)

Link: http://www.ncbi.nlm.nih.gov/gene/23091
Set type: interacting protein
Association: protein-protein associations from low-throughput or high-throughput protein-protein interaction data
Measurement: association by data aggregation

Genes (163):
ACIN1, ALYREF, AQR, BAP1, BCAS2, BCLAF1, BMI1, CASC3, CCDC9, CCNC, CDC40, CDC5L, CDK19, CDK9, CENPA, CHTOP, CRNKL1, CSNK2A1, CWC15, CWC22, DDX17, DDX39A, DDX39B, DDX3X, DHX15,
DHX8, EFTUD2, EIF4A3, ERH, FMR1, FYTTD1, H1-2, H2AC1, H2AC7, H2BC7, H3-4, H4C6, HES4, HNRNPC, HNRNPF, HNRNPH1, HNRNPH2, HNRNPM, HNRNPU, HSPA1B, ILF2, ILF3, KRT1, KRT14, KRT16,
KRT9, MAGOH, MAGOHB, MATR3, MED1, MED12, MED13, MED14, MED15, MED16, MED17, MED19, MED20, MED21, MED23, MED24, MED25, MED26, MED27, MED28, MED29, MED30, MED4, MED6, MED8,
MED9, PGAM5, PLRG1, PNN, POLR2A, POLR2B, PPIE, PRMT1, PRP4K, PRPF19, PRPF8, PYM1, RALY, RBM22, RBM39, RBM8A, RNPS1, RPL10, RPL13, RPL13A, RPL15, RPL17, RPL18, RPL19, RPL21,
RPL24, RPL26, RPL26L1, RPL28, RPL3, RPL4, RPL6, RPL7, RPL7A, RPL8, RPS11, RPS24, RPS3, RPS6, RPS8, RPS9, SAP18, SCAF1, SCHIP1, SF3A1, SF3B1, SF3B2, SF3B3, SIRT7, SLC25A5,
SNRNP200, SNRNP40, SNRNP70, SNRPB, SNRPD3, SNW1, SON, SRRM1, SRRM2, SRSF1, SRSF10, SRSF12, SRSF2, SRSF3, SRSF4, SRSF6, SRSF7, SRSF8, SRSF9, SUMO1, SUZ12, TERF2, THRAP3, TRA2A, TRA2B,
TUBA1B, UBC, USP15, VIM, WBP11, XAB2, YBX1, YBX3, YTHDC1, YWHAQ, YWHAZ, ZC3H11A, ZC3H14
